Disease: Autosomal Dominant Deafness 39 with Dentinogenesis Imperfecta 1
Species: Homo sapiens
Database: Rat Genome Database disease ontology annotations
Identifier: DOID:9003089
Synonyms: DFNA39/DGI1 SYNDROME; DFNA39-Dentinogenesis Imperfecta 1 Syndrome
Parent terms: is a autosomal dominant nonsyndromic deafness; is a dentinogenesis imperfecta
Evidence codes: EXP inferred from experiment; IAGP association of genotype and phenotype

Genes annotated directly (1):
- DSPP (dentin sialophosphoprotein): EXP from CTD; IAGP from OMIM; IAGP PMID:11175790
